Organism: Homo sapiens
Source: Human Phenotype Ontology gene annotations

Genes with this phenotype in their diseases (3):
- SLC25A24 (solute carrier family 25 member 24): Fontaine progeroid syndrome (OMIM:612289)
- MANBA (mannosidase beta): Beta-mannosidosis (ORPHA:118, very frequent)
- DIS3L2 (DIS3 like 3'-5' exoribonuclease 2): Perlman syndrome (OMIM:267000)

Phenotype: Hypoplasia of the abdominal wall musculature
Underdevelopment of the abdominal musculature.
Identifier: HP:0005247
Synonyms: Abdominal muscular hypoplasia
Parent terms: is a Aplasia/Hypoplasia of the abdominal wall musculature
